Gene set: PMC6317729-NIHMS1512133-supplement-3.xlsx-Fig 7D Down In Prog-Device-Name
Species: Homo sapiens
Database: Enrichr library Rummagene signatures
Study: PMC6317729
Set type: gene sets mined from supplementary tables of open-access papers
Resource: https://rummagene.com/

Labelled down (267):
AANAT, ABCB1, ADCY6, ADM, ADORA1, ADRB2, ADRB3, AGT, AGTR1, AKAP7, AKT1, ALB, APCS, APP, AQP1, AQP2, AQP3, AQP4, AQP9, ASIC2, ASPH, ASTN1, ATG7, ATP12A, ATP1B2,
ATP2A1, ATP2A2, ATP2A3, ATP5IF1, ATP6V1E1, ATR, AVP, BCL2, BDNF, BID, BSG, CACNA1C, CACNA1G, CACNA1S, CALB2, CALCA, CAMK2G, CANT1, CASQ1, CASQ2, CAT, CAV1, CBL, CD44, CDC42,
CDH2, CFH, CFTR, CHRFAM7A, CHRNA7, CLCN2, CLCN4, CLDN14, CNP, CNR1, CNTN1, CRH, CRIP2, CXCL12, CYBB, CYP2D6, CYP2D7, DAG1, DMD, DNM1, DRD2, DTNA, EDN1, EEF1A1, EEF1A1P5,
EGFR, ENTPD1, EPO, ERBB4, ERG, ESRRG, F2RL1, FADD, FAS, FGF2, FKBP1B, FYN, GAPDH, GCG, GDNF, GHRH, GJA1, GJA3, GJB1, GLUL, GNAI3, GRM5, HBEGF, HSPA1A, HSPD1,
HTR2A, HTT, IGF1, IL1B, IL6, INS, ITGA3, JPH1, JUN, KCNA5, KCNE1, KCNJ1, KCNJ10, KCNJ13, KCNJ2, KCNJ5, KCNJ6, KCNJ9, KCNK1, KCNK10, KCNMA1, KCNN1, KCNN3, KCNN4, KCNQ1,
KCNQ4, KLK1, KNG1, KYAT1, L1CAM, LCK, LEP, LETM1, LGI4, LONP1, MAL, MAPK1, MAPK14, MAPK3, MAPK8, MET, MPZ, MSRB2, MST1R, MYD88, MYH6, MYLK, NCAM1, NCOA6, NEU1,
NGF, NGFR, NKX6-2, NOS1, NPFF, NPPC, NPY, NR3C2, NRG1, NRG3, NRP1, NTRK2, OGT, OPRD1, OPRM1, P2RX1, P2RX4, P2RX7, P2RY1, P2RY12, P2RY2, PACSIN3, PARP1, PAX6, PDE3A,
PDE4D, PDYN, PENK, PFN1, PIK3CG, PLP1, POMC, PPP1CB, PPP1R1A, PRF1, PRKCA, PRKCZ, PROS1, PRX, PTEN, PTGER2, PTGFR, PTPRZ1, QSOX2, RAB3A, RAF1, RASA4, RASA4B, RELN, RHOA,
RYR1, RYR3, S100A1, SDC1, SEMA3A, SERPINA1, SERPINB6, SERPINF1, SGK1, SHH, SLC12A1, SLC12A2, SLC12A5, SLC12A6, SLC18A2, SLC19A1, SLC1A2, SLC32A1, SLC46A1, SLC5A1, SLC5A11, SLC6A1, SLC6A2, SLC6A3, SLC6A4,
SLC6A5, SLC6A9, SLC8A1, SLC9A1, SLC9A3, SLC9A7, SNCA, SNTA1, SOD1, SOD2, SRA1, SRC, SRL, SST, SYP, SYT1, TAC1, TBXA2R, TF, TGFA, TNC, TNF, TP53, TPCN1, TRH,
TRPC1, TRPC6, TRPM4, TRPM5, TRPM7, TRPV1, TRPV2, TRPV3, TRPV4, TTC1, TYROBP, UCN2, UCP2, UTS2, VEGFA, VIP, ZNF706
